Set: KLF13
Organism: Homo sapiens
Source: Harmonizome dataset JASPAR Predicted Human Transcription Factor Targets 2025
Set type: transcription factor
Association: target gene-transcription factor associations predicted using known transcription factor binding site motifs
Measurement: association by computational motif search
Kruppel-like factor 13. KLF13 belongs to a family of transcription factors that contain 3 classical zinc finger DNA-binding domains consisting of a zinc atom tetrahedrally coordinated by 2 cysteines and 2 histidines (C2H2 motif). These transcription factors bind to GC-rich sequences and related GT and CACCC boxes (Scohy et al., 2000 [PubMed 11087666]).[supplied by OMIM, Mar 2008] (NCBI Entrez Gene Database, 51621)
Link: https://ncbi.nlm.nih.gov/gene/51621

Genes (2500):
ASMTL, GTPBP6, H4C15, SLC39A13-AS1, H3C7, HACL2, KLHL26, PRR20E, CORO1C, SEC16A, GGN, SPRED3, H2AC11, SMIM1, SLC25A6, PCBP3, DOP1B, TBCD, RAD21L1, POTEB3, SCYL1, LRIG1, KRTAP5-1, LRRC42, BRD1,
ARPIN-AP3S2, SH2D3A, LRRC23, PTPRN2, COX6B2, TMEM141, TMSB15C, EGLN2, ZBTB22, TMED1, CERS6, EVI5L, ISYNA1, TSSK3, ARL17B, MFSD12, ALG10B, ZBTB12, POFUT2, RNPC3, LRRC3, RBFA, CHD6, SPNS1, IFT25,
ZNF846, TSEN34, REEP6, ZHX1, TMEM120A, MARCHF9, OPN1MW3, AFDN, CASTOR1, MYDGF, TCF7L2, GPR143, SHROOM2, TCFL5, MARF1, SCAPER, KLHDC3, AUTS2, CERS1, RBL1, MYO9A, ELL, SAP130, ERVV-2, ZNF394,
BEX2, PEMT, PRRC2A, ZNF524, GJD3, TMEM41B, DOK7, HNRNPC, ZNF784, CACFD1, GET4, KCNH8, RHPN2, H2BC4, ASAP3, MED12, PCSK4, TMEM190, NXN, SRGAP2, GPR68, NDE1, MICALL2, PAQR7, NRXN2,
PXDN, CNOT12, UNC13D, NONO, LTBP3, CDT1, POLG2, BCLAF3, DNAAF3, DOCK8, ACKR1, KRTAP5-11, PPP1R3F, GPHRA, NOS1AP, EEF1AKMT2, TAF11L7, LPAR2, OLFM2, GOLGA8Q, ZSWIM9, PBX4, VKORC1L1, CAMSAP1, EMD,
KIAA0930, FAM9A, ZBTB20, ABHD11, DCUN1D3, ERI2, PPP3CA, ADGRE3, MAP1LC3B, CTDSPL, MTRR, AK7, TXNL4A, HDGFL2, INPP5A, SNRPD2, NUDT7, SYNRG, GMIP, E4F1, DGCR6L, ANAPC4, SRGAP2C, MAPK3, BATF3,
DUSP5, SLC25A23, SSX2IP, BCL7C, TAOK3, SHD, ZNF263, ZNF385A, AGRN, SPTAN1, MMACHC, XAB2, PET100, PPP6R2, RORA, HIP1, RGS12, LMAN2L, TRA2B, GPR3, RAP2B, PTGER1, SH3BP4, PER3, PIGU,
INSM1, SEL1L3, GMPPA, FGF22, POLR2J3, VPS37A, COL6A1, PITPNM1, FZR1, SLC17A7, CTNNAL1, REPS1, MYOG, FAM25G, PRKAR1B, WDR19, NUDT16, SACK1D, OLFM1, QNG1, ETF1, GPRIN1, MYL9, SLC7A8, PHGDH,
HACD2, PARD6G, COL18A1, HIRIP3, PRB4, DAND5, SND1, ANGPT4, RIPK2, KCNH4, ZDHHC11, SLC15A4, PRELID3B, CNNM2, GOLGA8N, NOVA2, EVL, NCCRP1, KLF13, HSPBP1, MALT1, TMEM205, DNLZ, RNASET2, CENPT,
PIH1D1, RPP40, PCNX4, FAM236C, FAM174C, PM20D1, HMGCL, DDAH2, COQ6, KDELR2, NUMA1, ABLIM2, DDN, TCF3, PRDX5, RUMY3, RIPOR3, CDK2AP2, PNKP, DPEP2, RNGTT, CARS2, RFX2, ZNF547, TSTD1,
UBL4A, VAC14, GOLM2, DUSP13B, SNAP23, CCNQ, SORD, TPH1, MAPKAPK2, SCPEP1, CLEC20A, MZT2B, E2F8, CRACR2B, ZNF3, TSPY10, XAGE3, TFEB, CERKL, NEUROD1, LTB4R, CIDEB, DSC3, SLC25A15, SOCS1,
GSAP, COX4I2, USPL1, PGRMC2, STK39, AKTIP, PRKAA2, PLPP3, NTAQ1, AP1G2, FN3KRP, HSD17B14, FRMD3, PTGES2, ARHGAP39, LENG1, LIN9, RFC2, UNC5D, MYO10, ZFPM1, ALKBH5, POU6F1, ESCO1, GABARAPL1,
FBXL14, DMAC2, ASMT, ATP5PD, CHCT1, FMNL3, MTCH1, TSC22D2, FLOT1, PKD1, GNA11, IPMK, POTEC, UGDH, BLTP2, SCO2, SLC6A4, PIP4P1, HHIPL1, APEH, MAZ, POLR3H, TMEM134, RAB43, TMA7B,
SIAH3, SACK1H, SLC25A32, GFPT1, CRYL1, P2RX4, ILK, KRT18, SHB, SPESP1-NOX5, DRG2, CUL2, COL5A3, SURF4, STKLD1, UBXN6, NUP98, PGAP2, S100A9, LARP1, PLIN4, HNRNPDL, GLB1L2, SRSF2, SLC52A2,
B3GALNT2, BORCS8, CLTCL1, CBX2, AGXT, TRERF1, TOM1L2, DRC3, AK3, TXN2, FBXL8, ARGLU1, ADGRB1, RNF212, GNG4, UBE2Q1, SERTAD3, EFCAB12, C3, NRARP, OSTF1, NMRK1, PIP5K1A, RAX, SLC4A7,
TNFRSF12A, ABRAXAS2, MPG, PPP2R3B, CDKN2B, RUVBL1, INO80E, CCDC175, RAB28, CIRBP, PCBD1, PRR12, HUS1, INO80C, ARHGEF40, ECI1, RBMY1D, PEX10, ATAD3B, EMC3, ADAMTS20, TTLL6, SMIM29, TNFAIP3, KBTBD11,
KCNQ3, CXCR3, MYO1D, TTC34, RNF24, NTN5, LYPD1, LAGE3, ANKRD60, OLA1, PRIMA1, ZBTB5, PROC, LAMA1, HYOU1, CST3, GBX1, GPR78, NOTCH1, OCIAD2, DNAH2, CDHR1, WDR83OS, TEF, CASP6,
CLMP, ACSF3, SMCR8, NMU, CACNA1H, TPTEP2-CSNK1E, SLC75A1, SLC6A20, SLC25A45, MRPL40, TULP1, BLVRB, ARPC4-TTLL3, PIK3CB, TTC9, UBQLN4, HYAL3, NAA80, LONP1, MCOLN3, NPPA, HSD17B4, POLR3A, GRM7, DDTL,
BUB1B-PAK6, ARHGAP12, ZFR2, RRP1B, DGKD, C1QTNF8, CLCF1, ISM2, H2AZ2, SLC7A1, DNMBP, TAF11L6, SPIN2B, GOLGA8T, GOLGA8H, GOLGA8J, GOLGA8S, GOLGA8F, RAB11FIP1, CHRNB4, LENG9, PCGF3, GOLGA6L22, GOLGA6L25, GOLGA6L9,
EP300, DALRD3, EXOC1, PLD6, USP54, UBFD1, EARS2, ABHD4, PRAP1, HS3ST3B1, ZNF395, RAB8A, ZNF333, TONSL, FAM161B, ATOSB, RANBP17, FAM89A, P4HA3, ASB1, ARHGDIG, TBC1D5, ACIN1, CASP8AP2, SALL2,
GMCL1, NLK, VPS26C, ARMC7, ZNF644, NELFCD, GAS7, NLGN2, DCBLD2, SNCA, PRELID2, DYNLT1, IRS2, PHKA2, CCT2, CREG1, TUBB, MYO9B, HAUS8, BBS9, GALNT18, MT3, UBIAD1, PDLIM7, SCAI,
MUC2, TPH2, ENO1, DACT3, RBM15, ZNF106, KLHL21, WLS, SSC5D, DENR, WDR43, SELENON, PEBP4, CACNA2D3, KRT83, ERGIC2, CLEC18A, GOLT1A, ASIC4, TP53RK, MEF2D, MARCHF1, ADM2, GPC1, SLC1A7,
TNFRSF10A, SEC22C, DGKE, CEP72, MACROD2, TIMELESS, EPS8L3, SLC25A39, RFFL, KLF16, MTHFD1, MAB21L1, FBXL15, SDF4, CCDC33, TMEM161A, ADAM11, NRG3, OCA2, LRTOMT, LRRC51, NTAN1, ZNF823, IKZF4, PAGE3,
USP35, ZNF443, WIPI1, DAB2IP, KMT2B, FAM219A, TVP23B, RASGRP1, OGFOD3, HEXD, REM2, HMGN1, PFDN4, ASPHD1, GPR161, PGLYRP1, MYLK2, SAMD4A, C1D, SPI1, TMEM60, KIF20B, BIRC7, SLC45A4, STON1-GTF2A1L,
PTPRN, SLC4A11, MTMR12, RPL12, LRSAM1, CACNB1, SEPTIN6, HSPB1, ZNF280B, ITM2C, GNL1, RAVER1, PITX3, RNPS1, CSNK1G2, MAP6, PXDC1, DPH1, MYOM3, CDK19, RASAL2, TRIM6-TRIM34, INPP4B, PTPN18, TIGD5,
TOX3, NUCKS1, ULK1, HOXC13, PRKX, CDH15, CDK9, GRIK1, SPATA20, CFAP144, ARMH4, XAGE2, ERCC6L, ERVV-1, ATP2B3, CDCA3, PPY, DCUN1D2, SLC9D1, CEP70, MSRA, IFT81, ISOC2, ZNF260, HIGD2A,
NOP16, SLC24A4, PLCD1, TMPPE, SMAD6, MAD1L1, KIZ, TMEM177, CDC14C, SFTPA2, PPM1F, GON7, OCEL1, PSMD11, WDR1, GTF2IRD2B, RWDD3, MAOA, TMEM116, FRMPD3, PLEKHB1, SERINC5, PLPPR2, CEP43, ARHGEF17,
ZMAT1, PNKD, EEPD1, NEMP1, ESRRA, RASD2, PHF2, PIP4K2B, IDH2, PPAN-P2RY11, TFAP2A, AGBL4, ELAVL4, TGM7, EP400, TRIM26, CREM, EPB41L2, PLIN3, RPS19, SYNGAP1, RAX2, OST4, TRIM45, PIAS4,
TAF3, HSD17B12, FAM220A, SMIM10L3, FBXW4, RRP8, ADAMTS7, SYCP2, PRMT9, PAGE1, FBXO3, PTPN7, ADISSP, GCAT, TNPO3, SLC12A4, TMPRSS9, ZNF525, TXNDC5, DHX30, ZNF605, CHFR, SLC7A5, CYP3A7-CYP3A51P, PKN2,
UGT1A10, IFNAR2-IL10RB, DHRS12, SCGB1D1, LNCOG, SPDYE14, ENOPH1, NAT9, SLC38A12, MLKL, NTF4, ACOD1, RRM2B, ZBTB9, FDXR, SLC12A3, ADCY6, PTBP2, IFT122, ARHGAP9, FAM3A, SPOUT1, CHRNA1, GAB2, ADCY8,
THAP11, QSOX2, CHMP4B, FLCN, MKLN1, SBK3, DCLK1, HEXIM1, FBXO10, AATF, TOLLIP, DAZ3, DAZ1, EFEMP1, PTGER3, BHLHE22, GMFG, PRR5-ARHGAP8, EPHB2, KCNK5, SEMA5A, ZFP92, AXIN2, MYBL2, GPR17,
XKR4, PSMG1, MAPK8, RPP25L, ENO3, PPP2R5A, ZBTB18, FEM1C, FRK, ZNF521, CRY1, LRPAP1, COPS7B, NPIPA8, MRPL30, GPR156, H3C13, JAG1, CLSPN, FARSB, JMJD7, JMJD7-PLA2G4B, DNAJC5, TSPAN14, CELA3B,
ABI3, WDR81, MESD, KIAA0513, SLITRK5, AIDA, NRBP2, DAPK3, CTSZ, USP42, DUSP13A, SCAMP5, RBBP7, TMSB4X, LRRC27, ERAP1, PRR16, SPDYE2B, SPDYE1, LAMTOR3, RBM43, COL1A1, TLX2, RPRD1A, ERN2,
INTS7, DTL, CEP95, SLC45A3, OSBPL1A, APOE, BRSK2, IGFALS, XAF1, CTNNBL1, NQO1, KRTAP5-4, BDNF, CCNE2, SUMO2, DPEP3, DSCAM, DDX18, SLC25A14, ZNF697, SLC5A6, FAHD2A, HOXD12, TDRP, DRC4,
TGM2, DEFB136, CFAP58, VWA1, ZBTB7C, GPX7, CASZ1, LRIG3, HELZ2, MAD2L2, OR4A15, CTXN1, BRD7, HNRNPA0, CHD1, RAD51AP2, CELA2A, CD6, SMTNL1, LAD1, DAG1, SPPL2B, LSM7, GPRC5B, POLR1B,
TUBA3C, TRIM36, CYP26C1, SYP, PTGS1, GTPBP4, VAMP4, DTX2, DCAF13, LAMTOR2, CPNE2, UNC5A, SLC25A1, PEX7, EEFSEC, NPY4R2, PKP3, ANP32A, NLRP3, PHC2, TBC1D15, CD63, TACR1, MYOM2, ZBTB4,
POLR2A, CFAP20, ARVCF, ATP2B1, POTEB, TMEM130, BCL6B, NCK1, MCM7, EPHA6, DBH, ZIC4, CS, SOS1, ZNF543, UBQLN1, MAU2, ZNF598, NPW, PUM3, SCN3B, PTDSS2, AKAP8, RSKR, FOLH1,
LRCH1, EIF4E1B, SAXO3, TEC, SNX15, CYP4F2, TMEM74, ARHGAP36, PCYT2, TMEM86B, SMARCD2, ARHGAP30, LGALS12, NFKBID, KRTAP9-7, MSH3, TAFA5, CPNE7, CCNF, FBLN7, RGS19, OPRL1, IARS2, TNNT1, AIM2,
SUSD6, PACSIN1, FOXL2NB, FOXL2, MUC21, RAB5B, L1CAM, TENT5A, CYP4V2, ASPM, ITPR1, IDI1, WDR37, B4GALNT4, KRT81, STK32C, NRG2, SMAGP, PKMYT1, LOC102724428, SEC63, GTSF1, CSNK1D, COASY, XYLT2,
ACTMAP, TNFSF4, HSF1, NCBP3, SAMD1, ROGDI, RASGRF2, ANGEL2, NUP153, CATSPERQ, DESI2, SCARF1, CLDN9, SIGMAR1, DMAP1, ST6GALNAC2, TMEM41A, ANKRD46, APCDD1, MYL6B, ZDHHC11B, DNAJC27, RBFOX2, MSANTD3-TMEFF1, RUMY4,
MYO1E, TRIM21, CYP2W1, OR6V1, NUBP2, HSFX4, ICOSLG, PAOX, SCAMP3, DCLRE1C, CEL, KRT9, SGO2, VPS45, PPM1B, RAPGEF5, MYCBP2, EIF4G1, GALE, NECTIN4, PLTP, SYNC, ZBED8L, CDV3, CLIP3,
RELL1, TUT4, KHSRP, IFT27, GFOD1, IGF2BP1, UBE2Z, RLIG1, NKAIN3, NHERF2, TLL2, TMEM200C, IBA57, FAM171B, RPS13, HELZ, PI3, MRPL12, CCL27, SRPX, ATXN3, NT5C3A, MLXIPL, SLC27A3, PCDHGA8,
ERLN, ITGA11, SEMA4C, NRAS, TMEM87B, ANAPC15, TAF11L3, UVRAG, TIMM17B, GOLGA6L4, HCN3, GOLGA6D, GOLGA6B, SRRM5, ZNG1A, MPC1L, STUB1, WFS1, RPS6KA3, TSPAN9, GABARAPL2, NOTCH2NLB, TIMP3, ALDH16A1, PSME2,
LEO1, NHLRC1, INKA1, STN1, TAF1D, MED17, VPS11, PPM1J, SLC35F2, RAB39A, NABP2, ZNF653, ANAPC5, RNF34, ACTR1A, EIF4EBP2, BTBD17, SLC44A1, SVIP, SVIL, NUDT1, MRM2, AHNAK2, EXOC6B, FBN3,
CELF3, DYNLT3, COPG2, SSBP2, FBXO31, TNNI3, CYP51A1, NFE2L3, NDUFA9, FNDC3A, ZAP70, BSDC1, HELB, ATXN10, IRF6, PCMTD1, SMIM44, ILRUN, SLC16A10, AKAP10, TMEM187, PHETA1, DIABLO, NDUFAF3, DPP9,
CFAP91, UXT, YBX2, EDARADD, PTGER2, ARMCX4, EPHB6, ELOA2, ZNF630, CYP4A11, TKFC, ZIM2, PEG3, TAF6, PHLDB3, BMPR2, GAA, SRL, TMCC1, OGDH, MAGEB16, SLC33A2, LIF, SLC25A53, CPNE1,
TRDMT1, BCL3, EPB41L5, SNX4, NYAP1, ABTB2, S100A4, S100A3, TCTN1, CNOT6L, NEDD1, PKDCC, OTC, RPGR, SNRPC, POTEI, DHPS, LGALS9C, HSPE1-MOB4, INSIG2, WDR12, CST5, NTSR2, BCAT2, POLR1A,
CEP112, HOGA1, UCKL1, RIC8A, BET1L, ADAT2, PEX3, MRPL49, FAU, CRYGN, CLDN7, PLP2, IER3IP1, TLR5, RP9, FRG2C, SGMS2, CCDC196, MIA3, BOLA2B, STAT5B, ABCC4, WNT1, TOR1A, IL2RB,
HIVEP3, INPPL1, MELTF, FBXO43, UBE4A, WASF1, CDC40, OTUD5, FYTTD1, FAM9C, IL6R, ITGA1, PELO, AGBL5, SYN2, AK8, RFPL3, TPST1, ATP5F1E, CD99, NUMBL, CDC42EP4, NRN1L, DNMT1, S1PR2,
FIZ1, CLDN11, TRMT112, ARHGAP35, ACSL1, CITED4, ZNF112, CIMIP3, TGM6, DEDD, ASF1A, NKTR, CCDC42, CBX3, USB1, VEGFA, NDUFB9, POLE2, ATP5MC1, TNFRSF1A, SH2D6, CFAP45, TMEM245, SBNO1, TMEM102,
VILL, ESRP1, FMC1-LUC7L2, METTL1, TSPAN7, ITSN2, TOX4, CDC34, RNASE1, MED16, MOB1A, FBXO47, GPR157, RALY, ERO1B, MBD5, ATP6V1G1, SP5, EIF1, TECPR1, ADAM28, SLC7A10, MEGF6, CBX7, ALOX15B,
FGF10, PPTC7, ARID4A, TENT4A, TRIM5, PIGQ, NHLRC4, NR2C2AP, ANKS3, DNAAF8, PDXP, TENT5C, PIP4K2C, MDGA1, SSTR5, TENT5B, KIAA0040, IQGAP3, RGL3, CHTOP, PHPT1, ATRAID, SLC37A2, GPATCH2L, WWOX,
UNKL, EDN2, MAG, WRAP53, TMEM88, SOCS3, WDR38, CYP1A1, AFF2, CCL21, KIAA0586, AMACR, ZNF503, LRRC18, SAMD10, TLE2, VDAC2, INAFM2, PDK4, POLR1G, PCGF1, FIG4, MOGAT3, TIMM21, AQP6,
MFN2, KCTD21, PMIS2, TPGS1, TIMM29, RRP9, PARP3, TATDN1, HNF1A, ZNF256, NKIRAS1, SLF2, SPIDR, CMPK2, CCNE1, GRIN2B, SKIDA1, ELANE, PDF, SYT5, SYNCRIP, GDNF, LHX4, NFKBIE, PHTF2,
SETD1A, CEP19, FBXO36, RBM34, IFI27L2, PRAM1, QPCTL, ARID3B, TEX30, ZFP36, PPP1R3D, FAM131A, SBK2, SLC48A1, CATSPERZ, ALS2CL, TMIE, TMEM43, MNMIP1, CCDC88C, ENGASE, GAD2, KIF27, CCR7, EVA1B,
CKS2, GTF2F2, SRP72, COMTD1, ALDH7A1, KCTD14, ARRDC4, STK32B, SBDS, SH2D5, COG7, SEPTIN1, SYNGR1, OPN1LW, CDKN1C, APLNR, ATL2, RNF227, BIRC5, CFAP410, ABHD18, PGM2L1, AK9, RIMBP2, FASN,
CMIP, PA2G4, CREBZF, EIF4B, GATA1, COPB2, AFAP1L2, ATAD2, HSF2, DMTF1, MGLL, CHML, LRRC45, KCNA1, PPP1R14B, NRP1, NR2C1, PFN4, USP49, MACROH2A1, EHBP1L1, GOLIM4, RNF114, MAN2B2, REXO2,
HGH1, ORC4, BNIP3, MARK3, DHX9, ATRNL1, BAG1, MIMS2, TSPYL1, PABPN1L, LHX3, MST1R, VWA5B1, HNRNPA2B1, GLB1, H6PD, RUFY2, CDKN2A, HERC3, THTPA, MCF2L, TCIRG1, ZFAT, TRIM8, MYO7A,
KLF15, TMEM135, SCX, BTC, CFAP206, CAB39, FYCO1, NCAPG, MEGF8, HDDC3, LCORL, HMGB2, GATAD2A, S100A14, CIPC, PTF1A, DLEU7, RTN4RL2, SDHAF4, COG5, OTULINL, DENND2D, GABRB1, GABRA4, XRCC2,
LMBR1, FSCN3, PJA2, MTUS1, MDP1, BMP3, ERRFI1, UBR7, ANKRD13B, IFT38, MNT, SLC35A2, AP4B1, OPN1SW, ACER3, EIF2D, ANKRD36B, TUBB4A, GCH1, NATD1, CYTL1, FREY1, ITPRIPL2, HHATL, TIRAP,
GOLGA8B, STAT3, GPATCH8, FAM171A2, BMP2K, CYB5D1, OR6B3, DEPTOR, HSPA1A, FTHL17, RGS7BP, ABT1, ZSCAN20, LKAAEAR1, CAMK2D, ATP6V0C, ATP4B, RABEPK, TRIM14, ZC3H12A, OMP, HMGN3, CSRNP2, WDR74, RPS27L,
NSD2, SCT, EIF3H, EPPK1, TEX264, MAPRE2, EPN1, TMEM14C, MXRA5, EFNB3, LEPROT, CFAP298, CFAP298-TCP10L, NT5C1B-RDH14, SYT15B, ACVR2B, NPM3, UNC13A, EMCN, PRICKLE1, FANCE, RTL10, ZNF799, SMARCA1, ASL,
ACADL, CCDC158, ANKRD44, NYNRIN, HMGA1, UQCC2, KLHL6, SP7, KDSR-DT, ZNF76, NAPSA, RPL29, PLEKHJ1, ABCB10, ENPP7, STARD8, ANAPC10, GABRE, KIF17, CKB, PRPF4, CDC26, TMEM204, SPDYE2, TRARG1,
H2AB2, RMDN1, CPNE3, ZMAT4, H2BC15, PER1, AEBP1, MGRN1, CFAP90, CORO1A, CD226, CABP2, ZNF197, APLF, PYGO2, HOXB3, HOXB6, RFK, BEST4, POLR2J, MND1, BRCC3, UBE2G1, CPPED1, RASL11A,
CORIN, GRIN3A, MEOX2, INPP5D, BCL2L12, FOXA2, COPZ2, SPTBN4, ZNF585A, LINGO1, PDZD4, KLHDC7B, SMARCE1, AP3M2, ATP4A, KRT19, NANOS1, PTGDR2, SLC41A1, PCF11, ART3, PGM2, P2RY1, DARS1, MTX1,
THBS3, PPIA, PLK5, FBXO48, BCL11B, TRMT6, REEP1, FMO5, DNASE2, PTBP3, MXD3, SHROOM1, EFCAB14, TRMU, ALDH1A1, KCNK6, GDF9, TTC33, TCEA1, NID1, SRCIN1, GFOD2, EIF5AL1, STK24, ATXN7L1,
SACK1E, PCDH11X, SLC8B1, IQSEC3, FSTL3, TMEM265, SMIM32, RAMP3, SLC22A13, GATA6, HSD11B1L, AHNAK, SLC25A30, UBE2F, ATP2B4, UBR5, ZBTB34, DIPK1A, ZNF433, BAK1, LZTS3, ZNF782, MRPL51, GFAP, GNG8,
SPACA7, KCTD1, MZT2A, TSC22D3, MEPCE, AWAT2, TIMP1, CES4A, PRSS50, EXPH5, FGF3, TM7SF2, HACD1, CPLANE1, ZNF165, NKX2-1, CEP89, SMIM24, TOP2B, IRX3, GALK1, PDLIM2, ADGRA3, RBMY1J, RBMY1B,
ZNF629, ZPR1, CYRIA, UBL7, NAA20, DDX23, STARD3, SLC26A9, UBE2E2, CYFIP2, GDF10, ZNHIT6, RCC1L, PMVK, GNRH2, XYLB, SELENOH, SCUBE3, CHEK2, ZNF622, AHSP, DHX35, SCAMP2, KRT79, MPZL2,
CSPG4, OPLAH, HOOK2, PYGB, CLN3, LUC7L2, PARP11, PTPRS, UCP2, POGZ, CCND1, PDHX, KIT, TMEM18, PHF5A, CIMIP2C, GJB7, APBA1, HRNR, MAGED4, HOXA11, SHISAL2A, KIF1A, CPAMD8, MAFA,
TPD52L2, CCDC167, TMEM231, ELOVL2, ABCA1, SDHB, PRG2, CADPS, PHYHIPL, ZBTB17, NPC1, ACAP2, CD93, TICAM1, CISD3, IRF4, LMBR1L, PUSL1, TMEM161B, ASB6, FAM110A, RRAD, SHPK, RAB25, GMFB,
IQCC, GPR20, PCOLCE2, FBH1, CCNG1, TNIP2, SAMD4B, LINC02210-CRHR1, NCS1, RAPGEFL1, PANK2, CLOCK, EXD3, PAXX, TMEM243, ASXL1, POLA1, SNAP47, KRABD4, LGR6, SLC35F1, CAND1, IGDCC4, RFPL2, MAP2K2,
MYOD1, CHRFAM7A, IFFO2, SELENOK, RFX4, NT5DC2, PPP1R14C, TSPAN32, PYGL, SLC25A22, STRA6, ABCB7, MTURN, KCNJ11, TANC2, TAPBP, E2F6, CENPV, CHKA, TRIM65, TNP1, FBXO46, MYL7, CARMIL2, TMEM39B,
KRT71, SQLE, SHISA2, KANSL1, ZSWIM6, TCF15, SH3TC1, GGACT, ANKRD26, PRB3, TRIM28, HDAC10, MAP4K5, CSDC2, FEM1B, WDSUB1, RNF6, MRPL41, PTPN6, ABCD3, AVPR2, MTPN, LANCL3, GPR179, SLC6A3,
CYSRT1, MED13L, ZSCAN1, NFATC2IP, TSKS, LHB, SAP30L, FMR1, COA8, MUC16, RAP1GDS1, LYPD3, FXYD4, PMEPA1, SCGB3A2, LMNB2, FGFBP3, PDZD2, CACNA2D2, FBXL6, TBP, POTEE, KIF3A, PLPPR1, TIGD2,
FAM13A, TMEM26, EPHA10, UBE2B, TTC28, ACOX2, DLX6, SETX, MCOLN2, AMN, IGSF11, CRABP1, ITPR2, SUGP1, RGS11, CBR4, RHOD, ULK3, RRAGC, PDE4A, RBM4, TMEM68, STOML1, LPCAT4, PARP1,
ONECUT2, GIMAP6, TRIO, AKR1B10, POLD2, RASSF6, HM13, TCL1B, SMAD7, GFY, PTH2, SAC3D1, ZDHHC14, PLEK2, CREBBP, PEDS1, RPP25, RALYL, MINDY4, MTCL1, CACNA1G, ACKR5, METTL27, CACNG6, ZNF805,
NBAS, PRMT5, MAN1C1, ZZZ3, RSPO2, SLC20A2, RBMS2, DHFR, ZNF331, SLBP, BGN, BHLHE40, KCTD10, UBE3B, OSBPL5, H2BC17, NISCH, INTS13, CACNG1, ZNF563, AP3D1, TCEA3, PHKG1, DBNDD1, RPAP1,
ZBTB37, GLP1R, TMEM59L, SPICE1, DTNBP1, COL2A1, PRRG1, DIPK2A, SFXN4, STX1B, ATP6V0E2, SLC15A3, PRIM1, PGPEP1L, CHRAC1, CLIC3, SYT13, TRPC4AP, SPIB, SMC4, ELOB, DMKN, CKAP5, DNAH8, TMEM52,
KIF21A, FZD7, TDRD5, NFATC3, STRBP, ZNF596, DUSP3, ALDOC, NOPCHAP1, PADI6, KRT1, ENTPD2, HOXD3, HMGA2, BOP1, AP2A1, NR3C2, MIMS1, RNMT, COL9A2, POTEF, ARHGEF39, OTOP2, VAMP1, BPTF,
PATZ1, EPX, SLC25A25, PDE5A, VPS50, DDIT4L, NUDT4, EGR3, WIPF1, USH1G, ZDHHC1, ABCA7, ACTC1, FOXA1, CDC27, GPX4, TSNARE1, AARS2, FOXD3, LRP2, STRADA, ELP2, SLC39A6, KCNQ4, PTX4,
CCNI, SRPK2, LCE1F, PRODH, GNA13, PPP4R3A, VGLL2, SDK2, RHNO1, SMG1, PRR33, XAGE1A, EPHX1, SLC2A6, TOX2, MED22, KPNA1, DNAJC2, CYP2B6, MTNAP1, KCNH1, BTBD9, FOXE1, CYBA, GPR63,
PHOX2A, LRG1, DDX39A, RBMX, GRM1, CYTH1, PDLIM4, CIAO3, SPC24, TMEM11, CRTAC1, HBQ1, LYPD2, SEMA7A, THBS2, KRTAP10-12, HAAO, HAPLN3, FHOD1, TBC1D20, ARMCX2, KBTBD7, LRRC41, MAGT1, IER2,
STX10, CFAP92, BCL2L1, TM7SF3, SUPV3L1, TEDC1, COX8A, MEIG1, LYSMD2, TMOD2, SIN3A, DHX15, DPH6, MYZAP, KANK3, IL32, BAG6, HOOK3, MTARC1, ADIRF, BMERB1, RIMBP3B, NMT2, HIF1A, TSSC4,
RCAN1, STOML2, RNF181, NCOA3, MAP3K14, ARFGAP3, NR0B1, RNASEH2A, RASSF3, DYRK1A, NEK11, SERINC4, DCAF7, LY6E, SRGAP2B, ABL1, SOX9, KIAA1755, GNGT2, POTEG, PIM2, LRRC56, PNMA6E, IL10RA, NPLOC4,
NCOR2, MBOAT7, TWIST1, NEXMIF, SUPT4H1, PRSS53, NCKIPSD, RAB2B, RALGDS, CTNNA3, RELB, WFDC1, KHDC1L, GPX3, NAV3, SOCS4, HPD, CDON, CCDC124, VPS36, FAM76B, PRKCA, NIFK, EPHA2, EGFL7,
RPUSD1, RANBP10, MTMR10, ARFGEF2, STARD7, SPIN4, CLIP1, CNPY1, ZDHHC9, RBPJL, SIK2, EPOR, EBF4, SHISA9, SLC39A4, FAM216A, LDLR, ZNF844, CCM2, H1-5, KCP, SV2C, VCP, CHI3L1, ALPP,
FOXQ1, CD80, CSTA, ANO1, VRK3, PNMA6F, FAIM2, SMARCC2, HCN4, CDC23, ZFP64, CALML4, DOCK6, CGRRF1, GTPBP2, MAD2L1BP, NUDT3, ACP5, SIVA1, NUB1, RUFY4, XRN1, IRF2BP1, HHEX, RPL35A,
RAI1, GABBR2, CES3, HECTD4, TASOR2, INTS1, RELN, NCOA5, AKT2, VEGFC, SERPINA2, SNX29, NPIPB2, PPP2R1A, DHX37, SPATA2L, MAS1L, ATP8B3, RASSF2, NIPSNAP1, PRNP, XKR7, PRSS35, SCGB3A1, NUDT22,
EEF1G, USP6NL, SCRT2, MGST3, SNPH, SEC14L3, GPAA1, FZD5, PRR35, BNIPL, ATP2A2, CBL, PCLO, FBL, MARCHF10, FOXD2, P2RY8, PANX2, NDUFA6, CEP57, HSPG2, FADS6, ASTL, SNIP1, PRX,
SFPQ, HOXC10, CTAG2, GRPEL1, EMILIN2, PRSS12, ANXA11, MDM2, ALPG, TCEAL8, HLA-DQB2, PGR, TAF11L4, KIF1B, DR1, PHLDA1, MYO5B, SCUBE1, POLDIP3, PCSK1, SPEG, MIER2, POMP, MDN1, PLBD2,
ZBTB11, FERMT1, POLR2I, VAT1L, KCNK17, PLCXD1, PRPH2, ZNF850, F13A1, DEAF1, MPZ, PSMG3, B4GALT2, NDRG1, GPR173, RORB, POTEA, ANKRD34B, PEAR1, ATRX, ZNF623, GATAD2B, PYCR1, NHSL3, PARD3,
PITRM1, PMF1-BGLAP, PRSS36, WFIKKN1, MCRIP1, KMT5B, ARFGEF3, CTR9, MAP3K6, MMP24OS, AMDHD2, MSL1, FSTL1, CTAG1B, ENTREP2, RBM47, ANKRD13D, FNBP1, NKX2-6, VAV2, KPTN, TVP23C-CDRT4, LY75-CD302, GRHL2, CRIM1,
B4GAT1, GTF3C5, RPS6KA2, GOLGA6C, LRIG2, LRRC32, XPC, LSM3, SNRPD3, GUCD1, HES6, PROCA1, ODAD1, DNAJA4, ID3, DDX27, WDR88, TFCP2, CMC1, TRMT10A, MTTP, ARIH1, CLIC4, ADCK5, XPO6,
ZNF768, IFI44L, P3H1, PNPLA4, KANSL2, DDI2, HPS1, RAB3B, MAP7D2, PHB2, EMG1, LMCD1, TNFRSF10C, TSPYL6, RAB4B, REV1, LAS1L, RNF115, TMX4, PATL1, ZSCAN5A, JSRP1, MAP1LC3B2, ZNF71, DCP1B,
VPS9D1, KLRG2, HLCS, TMUB2, ING4, SDHAF3, CCNO, HECTD3, DUSP18, ASCC2, LTK, CLU, DAGLB, TUBA3E, TMX1, DNALI1, ACVR1C, NAA15, UROD, GDPD3, MMP23B, FGD4, FASTKD4, SOX4, TLCD4-RWDD3,
RNASE12, AKAP3, SLC25A42, DLL4, IDH3G, RNF121, MTMR3, DNASE1L1, DERL2, RET, PCDHGA5, SF3B5, SLAIN2, TP53BP1, METAP1, ZNF239, GPR25, NAT8, ACAA2, MYORG, CASP2, TWF1, UBL3, KIDINS220, RAET1G,
GGCX, ZNF550, RHD, FKBP8, CCNL2, BLACAT1, TRAPPC12, MSGN1, CARM1, ASPH, FBXL19, ARHGEF25, NTN3, GK, TRIP12, LGALS9, COG2, MYSM1, PHAF1, SLA2, GGCT, RPN1, SOX2, ZNF470, ZNF709,
PROS1, ARL13B, BLCAP, BLOC1S3, IMMP2L, HJURP, HDHD3, AMELY, CLEC18C, TBC1D2, LVRN, CLDN19, DPCD, SNRPA1, MLXIP, TRIM39, MAST4, OOEP, DDX43, RNASEK, FOSL1, USP39, HCFC1, SEC14L6, GLIS1,
TSPAN11, RNF26, DUSP11, UPK1A, SUFU, SPATA24, CR1L, POLR3C, ACVR1B, EHMT2, PPEF1, FIBP, SNX3, ZNF793, YES1, CRISPLD2, RNF19B, PROP1, METRN, ACVR2A, SAPCD1, PDCD5, FAM237A, FGF18, EZH2
